Organism: Xenopus laevis
Source: Alliance of Genome Resources disease annotations
Further genes annotated only to more specific terms: 1219
Evidence codes: IEA electronic annotation

Associated genes (102):
- tlr2.L (toll like receptor 2 L homeolog): implicated via orthology, IEA based on TLR2 (Hsa)
- nppa.L (natriuretic peptide A L homeolog): implicated via orthology, IEA based on NPPA (Hsa)
- cntn2.L (contactin 2 L homeolog): marker via orthology, IEA based on CNTN2 (Hsa)
- cbx5.L (chromobox 5 L homeolog): implicated via orthology, IEA based on CBX5 (Hsa)
- cat.3.S (catalase, gene 3 S homeolog): implicated via orthology, IEA based on CAT (Hsa)
- il18.S (interleukin 18 gene 1 S homeolog): implicated via orthology, IEA based on IL18 (Hsa)
- cat.2.L (catalase, gene 2 L homeolog): implicated via orthology, IEA based on CAT (Hsa)
- creb5.S (cAMP responsive element binding protein 5 S homeolog): marker via orthology, IEA based on CREB5 (Hsa)
- ifng.S (interferon gamma S homeolog): marker via orthology, IEA based on IFNG (Hsa)
- il6.L (interleukin 6 L homeolog): marker via orthology, IEA based on IL6 (Hsa)
- tlr9.L (toll like receptor 9 L homeolog): marker via orthology, IEA based on TLR9 (Hsa)
- sftpb.L (surfactant, pulmonary-associated protein B L homeolog): marker via orthology, IEA based on SFTPB (Hsa)
- col5a2.S (collagen, type V, alpha 2 S homeolog): marker via orthology, IEA based on COL5A2 (Hsa)
- cat.L (catalase, gene 1 L homeolog): implicated via orthology, IEA based on CAT (Hsa)
- il18r1.L (interleukin 18 receptor 1, gene 1 L homeolog): marker via orthology, IEA based on IL18R1 (Hsa)
- mmp7.L (matrix metallopeptidase 7 L homeolog): marker via orthology, IEA based on MMP7 (Hsa)
- ace2.S (angiotensin converting enzyme 2 S homeolog): implicated via orthology, IEA based on ACE2 (Hsa)
- ercc3.L (excision repair cross-complementation group 3 L homeolog): implicated via orthology, IEA based on ERCC3 (Hsa)
- tlr2.S (toll like receptor 2 S homeolog): implicated via orthology, IEA based on TLR2 (Hsa)
- abca3.S (ATP binding cassette subfamily A member 3 S homeolog): implicated via orthology, IEA based on ABCA3 (Hsa)
- gstt1.L (glutathione S-transferase theta 1 L homeolog): implicated via orthology, IEA based on GSTT1 (Hsa)
- serpinc1.S (serpin peptidase inhibitor, clade C (antithrombin), member 1 S homeolog): implicated via orthology, IEA based on SERPINC1 (Hsa)
- nppa.S (natriuretic peptide A S homeolog): implicated via orthology, IEA based on NPPA (Hsa)
- casp7.L (caspase 7 L homeolog): implicated via orthology, IEA based on CASP7 (Hsa)
- mylk.S (myosin light chain kinase S homeolog): implicated via orthology, IEA based on MYLK (Hsa)
- ppp1r9b.S (protein phosphatase 1 regulatory subunit 9B S homeolog): marker via orthology, IEA based on PPP1R9B (Hsa)
- mtor.L (mechanistic target of rapamycin kinase L homeolog): implicated via orthology, IEA based on MTOR (Hsa)
- cbx7.L (chromobox 7 L homeolog): marker via orthology, IEA based on CBX7 (Hsa)
- serpinc1.L (serpin peptidase inhibitor, clade C (antithrombin), member 1 L homeolog): implicated via orthology, IEA based on SERPINC1 (Hsa)
- cat.3.L (catalase, gene 3 L homeolog): implicated via orthology, IEA based on CAT (Hsa)
- gstp1.L (glutathione S-transferase pi 1 L homeolog): implicated via orthology, IEA based on GSTP1 (Hsa)
- il26.L (interleukin 26 L homeolog): implicated via orthology, IEA based on IL22 (Hsa)
- mmp7.S (matrix metallopeptidase 7 S homeolog): marker via orthology, IEA based on MMP7 (Hsa)
- cbx7.S (chromobox 7 S homeolog): marker via orthology, IEA based on CBX7 (Hsa)
- sftpc.L (surfactant, pulmonary-associated protein C L homeolog): implicated via orthology, IEA based on SFTPC (Hsa)
- ccr2.S (chemokine (C-C motif) receptor 2 S homeolog): implicated via orthology, IEA based on CCR2 (Hsa) | marker via orthology, IEA based on CCR2 (Hsa)
- tnf.L (tumor necrosis factor L homeolog): marker via orthology, IEA based on TNF (Hsa)
- sftpb.S (surfactant, pulmonary-associated protein B S homeolog): marker via orthology, IEA based on SFTPB (Hsa)
- abca3.L (ATP binding cassette subfamily A member 3 L homeolog): implicated via orthology, IEA based on ABCA3 (Hsa)
- sftpc.S (surfactant, pulmonary-associated protein C S homeolog): implicated via orthology, IEA based on SFTPC (Hsa)
- cdh13.S (cadherin 13 S homeolog): implicated via orthology, IEA based on CDH13 (Hsa)
- ednra.S (endothelin receptor type A S homeolog): implicated via orthology, IEA based on EDNRA (Hsa)
- serpine1.L (serpin peptidase inhibitor, clade E (nexin, plasminogen activator inhibitor type 1), member 1 L homeolog): marker via orthology, IEA based on SERPINE1 (Hsa)
- mpo.L (myeloperoxidase L homeolog): implicated via orthology, IEA based on MPO (Hsa)
- igf1.L (insulin like growth factor 1 L homeolog): marker via orthology, IEA based on IGF1 (Hsa)
- mmp9.S (matrix metallopeptidase 9 gene 1 S homeolog): marker via orthology, IEA based on MMP9 (Hsa)
- csf3.L (colony stimulating factor 3 L homeolog): implicated via orthology, IEA based on CSF3 (Hsa)
- cdh13.L (cadherin 13 L homeolog): implicated via orthology, IEA based on CDH13 (Hsa)
- mpo.S (myeloperoxidase S homeolog): implicated via orthology, IEA based on MPO (Hsa)
- cxcl8a.S (C-X-C motif chemokine ligand 8a gene 1 S homeolog): marker via orthology, IEA based on CXCL8 (Hsa)
- mylkl.L (myosin light chain kinase like L homeolog): implicated via orthology, IEA based on MYLK (Hsa)
- mmp1.L (matrix metallopeptidase 1 L homeolog): implicated via orthology, IEA based on MMP1 (Hsa)
- nqo1.L (NAD(P)H dehydrogenase, quinone 1 L homeolog): implicated via orthology, IEA based on NQO1 (Hsa)
- mmp1.S (matrix metallopeptidase 1 S homeolog): implicated via orthology, IEA based on MMP1 (Hsa)
- ace2.L (angiotensin converting enzyme 2 L homeolog): implicated via orthology, IEA based on ACE2 (Hsa)
- il18.L (interleukin 18 gene 1 L homeolog): implicated via orthology, IEA based on IL18 (Hsa)
- nr3c1.S (nuclear receptor subfamily 3 group C member 1 S homeolog): implicated via orthology, IEA based on NR3C1 (Hsa)
- mmp9.2.L (matrix metallopeptidase 9 gene 2 L homeolog): marker via orthology, IEA based on MMP9 (Hsa)
- mif.L (macrophage migration inhibitory factor L homeolog): marker via orthology, IEA based on MIF (Hsa)
- cxcl8a.L (C-X-C motif chemokine ligand 8a gene 1 L homeolog): marker via orthology, IEA based on CXCL8 (Hsa)
- proc.S (protein C, inactivator of coagulation factors Va and VIIIa S homeolog): implicated via orthology, IEA based on PROC (Hsa)
- ins.S (insulin S homeolog): implicated via orthology, IEA based on INS (Hsa)
- igf1.S (insulin like growth factor 1 S homeolog): marker via orthology, IEA based on IGF1 (Hsa)
- cat.2.S (catalase, gene 2 S homeolog): implicated via orthology, IEA based on CAT (Hsa)
- il1b.S (interleukin 1 beta S homeolog): implicated via orthology, IEA based on IL1B (Hsa)
- ins.L (insulin L homeolog): implicated via orthology, IEA based on INS (Hsa)
- nr3c1.L (nuclear receptor subfamily 3 group C member 1 L homeolog): implicated via orthology, IEA based on NR3C1 (Hsa)
- ppp1r9b.L (protein phosphatase 1 regulatory subunit 9B L homeolog): marker via orthology, IEA based on PPP1R9B (Hsa)
- ccr2.L (chemokine (C-C motif) receptor 2 L homeolog): marker via orthology, IEA based on CCR2 (Hsa) | implicated via orthology, IEA based on CCR2 (Hsa)
- tgfb1.S (transforming growth factor beta 1 S homeolog): implicated via orthology, IEA based on TGFB1 (Hsa)
- sftpa1.L (surfactant protein A1 L homeolog): implicated via orthology, IEA based on SFTPA1 (Hsa)
- ptprb.S (protein tyrosine phosphatase, receptor type B S homeolog): marker via orthology, IEA based on PTPRB (Hsa)
- six1.L (SIX homeobox 1 L homeolog): marker via orthology, IEA based on SIX1 (Hsa)
- actr2.L (ARP2 actin-related protein 2 homolog L homeolog): marker via orthology, IEA based on ACTR2 (Hsa)
- proc.L (protein C, inactivator of coagulation factors Va and VIIIa L homeolog): implicated via orthology, IEA based on PROC (Hsa)
- cbx5.S (chromobox 5 S homeolog): implicated via orthology, IEA based on CBX5 (Hsa)
- gstm1.S (glutathione S-transferase mu 1 S homeolog): implicated via orthology, IEA based on GSTM1 (Hsa)
- actr2.S (ARP2 actin-related protein 2 homolog S homeolog): marker via orthology, IEA based on ACTR2 (Hsa)
- il10.S (interleukin 10 S homeolog): marker via orthology, IEA based on IL10 (Hsa)
- ednra.L (endothelin receptor type A L homeolog): implicated via orthology, IEA based on EDNRA (Hsa)
- serpine1.S (serpin peptidase inhibitor, clade E (nexin, plasminogen activator inhibitor type 1), member 1 S homeolog): marker via orthology, IEA based on SERPINE1 (Hsa)
- tnf.S (tumor necrosis factor S homeolog): marker via orthology, IEA based on TNF (Hsa)
- il10.L (interleukin 10 L homeolog): marker via orthology, IEA based on IL10 (Hsa)
- tgfb1.L (transforming growth factor beta 1 L homeolog): implicated via orthology, IEA based on TGFB1 (Hsa)
- col5a2.L (collagen, type V, alpha 2 L homeolog): marker via orthology, IEA based on COL5A2 (Hsa)
- atrx.L (ATRX chromatin remodeler L homeolog): marker via orthology, IEA based on ATRX (Hsa)
- il6.S (interleukin 6 S homeolog): marker via orthology, IEA based on IL6 (Hsa)
- csf3.S (colony stimulating factor 3 S homeolog): implicated via orthology, IEA based on CSF3 (Hsa)
- ercc2.L (excision repair cross-complementation group 2 L homeolog): implicated via orthology, IEA based on ERCC2 (Hsa)
- egfr.L (epidermal growth factor receptor L homeolog): marker via orthology, IEA based on EGFR (Hsa)
- atrx.S (ATRX chromatin remodeler S homeolog): marker via orthology, IEA based on ATRX (Hsa)
- cftr.L (cystic fibrosis transmembrane conductance regulator L homeolog): implicated via orthology, IEA based on CFTR (Hsa)
- egfr.S (epidermal growth factor receptor S homeolog): marker via orthology, IEA based on EGFR (Hsa)
- six1.S (SIX homeobox 1 S homeolog): marker via orthology, IEA based on SIX1 (Hsa)
- il1b.L (interleukin 1 beta L homeolog): implicated via orthology, IEA based on IL1B (Hsa)
- casp7.S (caspase 7 S homeolog): implicated via orthology, IEA based on CASP7 (Hsa)
- creb5.L (cAMP responsive element binding protein 5 L homeolog): marker via orthology, IEA based on CREB5 (Hsa)
- ifng.L (interferon gamma L homeolog): marker via orthology, IEA based on IFNG (Hsa)
- cftr.S (cystic fibrosis transmembrane conductance regulator S homeolog): implicated via orthology, IEA based on CFTR (Hsa)
- mylk.L (myosin light chain kinase L homeolog): implicated via orthology, IEA based on MYLK (Hsa)
- ptprb.L (protein tyrosine phosphatase, receptor type B L homeolog): marker via orthology, IEA based on PTPRB (Hsa)
- mmp9.2.S (matrix metallopeptidase 9 gene 2 S homeolog): marker via orthology, IEA based on MMP9 (Hsa)

Disease: lung disease
A lower respiratory tract disease in which the function of the lungs is adversely affected by narrowing or blockage of the airways resulting in poor air flow, a loss of elasticity in the lungs that produces a decrease in the total volume of air that the lungs are able to hold, and clotting, scarring, or inflammation of the blood vessels that affect the ability of the lungs to take up oxygen and to release carbon dioxide.
Identifier: DOID:850
Synonyms: LUNG DISEASE, NON-SPECIFIC; lung diseases; Pulmonary Disease; pulmonary diseases
Parent terms: is a lower respiratory tract disease
Child terms with annotated genes: immunodeficiency 107 (1); immunodeficiency 131 (2); syndromic microphthalmia 9 (2); respiratory failure (108); pulmonary alveolar microlithiasis (2); pulmonary alveolar proteinosis (9); alveolar echinococcosis (3); paracoccidioidomycosis (8); newborn respiratory distress syndrome (31); alpha 1-antitrypsin deficiency (2); cystic fibrosis (93); cystic echinococcosis (2); acute chest syndrome (9); obstructive lung disease (454); middle lobe syndrome (2); bronchiolitis (29); pulmonary tuberculosis (99); interstitial lung disease (199); lymphangioleiomyomatosis (26); pneumonia (86); pulmonary artery disease (14); pulmonary hypertension (201); Lung Agenesis (2); Lung Injury (46); Pulmonary Atelectasis (2); Lung Neoplasms (678); Fungal Lung Diseases (30); Bacterial Lung Diseases (25); pulmonary eosinophilia (5)
